Organism: Rattus norvegicus
Source: miEAA, miRWalk Pathways mature

microRNAs (15):
rno-miR-29b-3p rno-miR-29a-3p rno-miR-1-3p rno-miR-18a-5p rno-miR-212-3p rno-miR-23b-3p rno-miR-290 rno-miR-133a-3p rno-miR-335 rno-miR-384-5p rno-let-7a-5p rno-miR-24-3p rno-miR-140-3p rno-miR-29c-3p rno-miR-132-3p

microRNA set: WP5 EGFR1 Signaling Pathway
